# AC005013.5

Organism: Homo sapiens
Source: miEAA, NPInter mature

microRNAs (8):
- hsa-miR-130a-3p
- hsa-miR-130b-3p
- hsa-miR-19b-1-5p
- hsa-miR-301a-3p
- hsa-miR-301b-3p
- hsa-miR-3666
- hsa-miR-4295
- hsa-miR-454-3p
